Organism: Homo sapiens
Source: Enrichr library DepMap CRISPR GeneDependency CellLines 2023
Set type: genes whose CRISPR knockout reduces the fitness of a cancer cell line
Resource: https://depmap.org/

Genes (816):
AARS2 AASS ABCD1 ABHD15 ACD ACSL4 ADAM22 ADAMTSL5 ADCK2 ADCY8 ADRM1 AGAP2 AGPAT2 AHCYL1 AIFM1 ALDH9A1 AMY2A ANKRD11 ANKRD34B ANKRD52 ANO4 ANTKMT ANXA7 AOAH AP1G2
APC2 APEH APRT ARF1 ARHGAP5 ARHGEF5 ARHGEF7 ARID2 ARL10 ARL11 ARMC5 ARMC6 ASB6 ATAD2 ATAD5 ATG14 ATG3 ATP13A1 ATP23 ATP2B1 ATP5MG ATP5MK ATP5PF ATP5PO AURKAIP1
AVPR1A AXDND1 B4GALT3 BAG4 BAP1 BARD1 BCS1L BGLAP BIRC2 BIRC6 BLTP2 BOD1L1 BOK BPGM BRAP BRAT1 BRCA2 BRD2 BRD7 BRPF3 BSG BTAF1 BTBD6 BZW1 C10orf95
C18ORF21 C19orf44 C1orf56 C1QBP C1QTNF4 C9orf78 CA5A CACNA1G CAD CADM4 CAMLG CARM1 CASTOR1 CASZ1 CC2D1A CCDC17 CCDC43 CCDC85C CCDC88B CCDC93 CCIN CCNC CCNE1 CD151 CD2AP
CD5L CDC25A CDC25B CDC42SE1 CDH1 CDK5 CEACAM6 CEBPA CEBPD CENPU CEP120 CEP295 CEP85 CEPT1 CHD8 CHRAC1 CHTF18 CHTF8 CHTOP CIAO2A CIART CISD2 CLCC1 CLDND2 CLK4
CLPP CMIP CMTM8 CNOT2 COA3 COA5 COA7 COASY COG2 COG6 COMP COMTD1 COQ10B COQ2 COX11 COX18 COX4I1 COX5B COX6B1 COX6C COXFA4 CPAP CPEB4 CPLANE2 CPNE2
CPOX CROCC CRYAB CS CTDNEP1 CTNNBIP1 CTXN1 CXADR CXXC1 CYC1 CYFIP1 CYP17A1 CYP27B1 DAZAP2 DBX2 DCAKD DDA1 DDIT4 DDN DDX28 DEF8 DHCR24 DHODH DHRS7B DICER1
DLD DLG5 DLGAP5 DLK1 DLST DMRTA2 DNAI3 DNAJB12 DNAJC13 DNM1 DOCK6 DOCK8 DOLPP1 DPH1 DPH6 DPM2 DPM3 DPT DPY30 DRAP1 DROSHA DUSP10 DUSP12 DUSP5 EARS2
EDC4 EEF1A1 EEF1AKMT3 EEFSEC EEIG1 EFNA3 EFR3A EGFR EGLN1 EHMT2 EIF3K EIF3L EIF4ENIF1 EIF5B EIPR1 EMC4 EMC8 ENDOG ENO1 EPM2AIP1 EPOP ERAL1 ERAP1 ERBB4 ESPN
ETNK1 EXOC2 EXOC3L2 EXOC8 EXTL3 FAAP100 FAAP20 FAAP24 FAF2 FAM204A FAM50A FANCE FANCM FARS2 FBLIM1 FBXO31 FBXW9 FCGR1A FEM1B FERMT2 FGFBP3 FIBCD1 FOXS1 FPGS FRAT2
FSCN2 FTCD GART GAS2L2 GBX2 GCAT GCN1 GFM1 GGA3 GIT1 GLI1 GLI4 GLRX3 GLRX5 GNG8 GOLGA2 GOSR1 GPHA2 GPR20 GRAP GRID2IP GRIK5 GRXCR2 GSDMD GTPBP8
GZF1 H1-2 H1-8 H2AC7 H2AC8 H2BC17 H3C11 H3C4 H4C7 HAP1 HAPLN2 HDGFL2 HEATR5B HEATR6 HECTD1 HID1 HIF1AN HLA-B HNF1B HNRNPA0 HNRNPA1 HOXD11 HOXD13 HPCAL1 HPD
HSD11B1L HSD17B10 HSF1 HSF4 IBA57 IDH3A IGDCC4 IL17D IMMT IMPDH2 INHBE INPP5B INS INSIG1 INTS10 INTS15 INTS4 IPO4 IPPK IQGAP3 IREB2 IRF2BP2 ITGA3 ITIH3 ITPK1
ITPR3 ITPRID2 JUN KAT7 KATNB1 KCNA7 KCNH5 KCNJ9 KCTD2 KDM1A KDM6A KIAA1614 KIDINS220 KIF18B KIF7 KIFBP KLC3 KLF16 KLF5 KLHDC8A KMT2A KMT2B KMT2D KNTC1 KRAS
KRT19 KRT31 KRT8 KRTAP10-9 KRTAP21-1 KXD1 L3MBTL3 LACTB LANCL3 LCE1F LCE2C LCN10 LCN6 LDB3 LDLR LEMD3 LGALS3BP LGALS9 LIG3 LINGO3 LLPH LMNA LMTK1 LOXL3 LRP4
LRRC1 LRRC71 LTB4R LY6E MACIR MAEA MAGT1 MAPK15 MARK2 MATN1 MBD3 MBD4 MBTD1 MBTPS2 MCMBP MDH2 MDM2 MEAF6 MEST METTL1 METTL17 MEX3A MGAT1 MGAT2 MICOS10
MIMS1 MIPEP MIX23 MKRN1 MLX MPV17L2 MRGPRX3 MRM3 MRPL12 MRPL16 MRPL17 MRPL19 MRPL22 MRPL23 MRPL24 MRPL28 MRPL3 MRPL40 MRPL44 MRPL46 MRPL48 MRPL51 MRPL58 MRPL9 MRPS18B
MRPS25 MRPS26 MRPS28 MRPS30 MRPS31 MRPS7 MSI1 MTHFD1 MTIF2 MTMR4 MTRR MXRA7 MYB MYG1 MYO1A MYO1G MYO1H MYO9B MYRF NAA40 NAF1 NAMPT NASP NAT16 NCKAP5L
NCOA4 NDUFA10 NDUFA13 NDUFA2 NDUFA5 NDUFA6 NDUFA8 NDUFA9 NDUFAF4 NDUFAF6 NDUFB1 NDUFB4 NDUFB8 NDUFC1 NDUFS1 NDUFS2 NDUFS3 NDUFS7 NFKBIB NFRKB NGFR NISCH NKAIN4 NMNAT1 NOA1
NPHP4 NPM1 NPPC NSUN4 NUDT16L1 NXT1 NYX OCRL OGA OTUB1 OVGP1 P2RY6 PABIR1 PAK2 PAN2 PANK4 PARD3 PARD6B PARL PARN PAX8 PCBD2 PCDH17 PCED1B PCNP
PCNX2 PCNX3 PDE12 PDE8B PDHB PDSS1 PDXP PDZD4 PEAR1 PFAS PFDN4 PGAP6 PGRMC1 PHC1 PHF12 PI4K2A PIAS1 PICALM PIGO PIGS PIGW PIK3CA PIK3R4 PILRB PIM3
PITPNB PITPNM2 PKLR PKP4 PLEC PM20D1 PNISR PNKP POFUT4 POGZ POLE3 POLQ POLR1G PON2 PPARGC1B PPM1D PPM1N PPP1R3E PPP6R3 PPT2 PRCC PRDM10 PRDX2 PRH2 PRKACG
PRMT6 PROB1 PROCA1 PRPF39 PRR7 PRRX1 PSG11 PSME1 PSME3 PSTK PTAR1 PTDSS1 PTK2 QRSL1 RAB11A RAB14 RAB1A RAB24 RAB3GAP2 RAB6A RAB7A RAB9A RABIF RBFA RC3H1
RCC1L RDH10 RDH5 RELA RER1 RGP1 RHBDF1 RHOF RHPN1 RILP RILPL2 RIPK3 RNASEH1 RNASEK RND1 RNF11 RNF123 RNF168 RNF40 RNH1 RPL13A RPL15 RPL21 RPL23A RPL35A
RPL36A RPL6 RPL7L1 RPP25L RPRD1B RPS10 RPS2 RPS6KA4 RPSA RRAD RRAGA RRN3 RSPH9 RTL8C RTN4IP1 RTTN SACK1D SAMD4B SAP130 SBK1 SCAF1 SCAF11 SCARF1 SCG5 SCNM1
SCO2 SCYL1 SDHA SDHAF1 SDHAF2 SDK2 SEC14L5 SEL1L SEMA3F SEPSECS SERF2 SETD2 SETD5 SETX SFMBT1 SH2D4B SH3BP5L SH3GLB2 SHC1 SHOC2 SIGMAR1 SINHCAF SKIC3 SLC12A7 SLC13A2
SLC16A6 SLC17A7 SLC25A10 SLC25A26 SLC25A28 SLC25A46 SLC30A7 SLC30A9 SLC38A2 SLC39A10 SLC3A2 SLC41A3 SLC4A7 SLC7A1 SLCO4A1 SMARCA4 SMARCC2 SMG1 SMG8 SNRPD3 SOWAHC SOX17 SOX2 SPATA21 SPINT2
SPMAP2L SPRN SPRR1B SPTLC2 SPTSSA SRCIN1 SRPK2 SRRM2 SRSF9 SSBP1 STAMBP STN1 STT3A STUB1 STXBP1 SUCLA2 SUMO2 SUOX SUZ12 SYNGR3 TADA2A TAF1D TAF4 TAF4B TAFAZZIN
TBC1D10B TBC1D20 TBC1D8 TCERG1 TEAD3 TEFM TFAP4 TGIF1 THBD THBS3 THEM5 THOC6 THRAP3 TIGD5 TKT TLCD1 TLN1 TMEM102 TMEM151B TMEM185B TMEM201 TMEM216 TMEM62 TNN TOR1AIP2
TPK1 TRABD TRAPPC13 TRAPPC2L TRIM28 TRIM61 TRIM62 TRIM9 TRIP6 TSC1 TSC2 TSC22D2 TSGA10 TSPYL5 TUFM TXNRD1 UBAP2 UBAP2L UBC UBE2G2 UBE2J2 UBE2O UBE2Q1 UBE2S UBE3D
UBR5 UFL1 UGP2 UGT2A3 UMPS UNC50 UQCC1 UQCC2 UQCC3 UQCRB UQCRQ USE1 USH1G USP1 USP15 USP18 USP32 USP34 UXS1 VMA21 VPS45 VPS4A VPS52 VPS53 VPS54
VPS9D1 VSTM5 VWCE WAPL WDR26 WDR36 WDR48 WDR70 WDR73 WDR83OS WDR88 WHAMM WNK4 WNT7A WWTR1 XKR8 XPR1 XYLT2 YBX3 YEATS2 YJEFN3 YME1L1 YWHAZ ZBED6 ZBTB45
ZC3H13 ZC3H3 ZDHHC18 ZFC3H1 ZFP36L2 ZFR ZFX ZIC2 ZNF575 ZNF593 ZNF622 ZNF687 ZNF689 ZNF786 ZNHIT1 ZW10

Gene set: OVMIU
